Gene list: regulation of cyclin-dependent protein kinase activity (GO:1904029)
Species: Drosophila melanogaster
Database: FlyEnrichr library GO Biological Process 2018
Set type: genes annotated to a Gene Ontology biological process

Genes (15):
- Blm (Bloom syndrome helicase)
- Cdk7 (Cyclin-dependent kinase 7)
- CG30291 (uncharacterized protein)
- CG6345 (uncharacterized protein)
- CG9286 (uncharacterized protein)
- CycA (Cyclin A)
- CycB (Cyclin B)
- CycB3 (Cyclin B3)
- CycD (Cyclin D)
- CycE (Cyclin E)
- CycG (Cyclin G)
- CycH (Cyclin H)
- CycJ (Cyclin J)
- dap (dacapo)
- Mat1 (Menage a trois 1)
